ZILUCOPLAN
Homo sapiens, Harmonizome dataset DGIdb Drug Targets 2026

Link: https://dgidb.org/results?searchType=drug&searchTerms=ZILUCOPLAN
Set type: drug
Association: protein-drug associations by data aggregation and curation
Measurement: association by data aggregation

Genes (9):
- C5 (complement C5)
- CHRNA5 (cholinergic receptor nicotinic alpha 5 subunit)
- CHRNA6 (cholinergic receptor nicotinic alpha 6 subunit)
- CHRNE (cholinergic receptor nicotinic epsilon subunit)
- CHRNB1 (cholinergic receptor nicotinic beta 1 subunit)
- CHRNA1 (cholinergic receptor nicotinic alpha 1 subunit)
- CHRNA3 (cholinergic receptor nicotinic alpha 3 subunit)
- CHRNA4 (cholinergic receptor nicotinic alpha 4 subunit)
- CHRNA7 (cholinergic receptor nicotinic alpha 7 subunit)
